Organism: Mus musculus
Source: Alliance of Genome Resources curated wild-type expression
Aspect: anatomical structure

Genes expressed here (5):
- Gdf5 (growth differentiation factor 5): (TS22, RNA in situ) PMID:19327734; (TS21, RNA in situ) PMID:19327734
- Barx2 (BarH-like homeobox 2): (TS27, immunohistochemistry) PMID:15800003
- Ccn2 (cellular communication network factor 2): (TS24, RNA in situ) PMID:27734361
- Col2a1 (collagen, type II, alpha 1): (TS27, immunohistochemistry) PMID:15800003
- Myo10 (myosin X): (TS22, knock-in reporter) PMID:30679680

Further genes annotated to more specific terms (52):
- Scx (scleraxis scleraxis bHLH transcription factor)
- Ano6 (anoctamin 6)
- Wnt16 (WNT family member 16)
- Tgfb1 (transforming growth factor, beta 1)
- Bmp2 (bone morphogenetic protein 2)
- Sulf2 (sulfatase 2)
- 9530018H14Rik (RIKEN cDNA 9530018H14 gene)
- Ccn4 (cellular communication network factor 4)
- Irx1 (Iroquois homeobox 1)
- Cdon (cell adhesion associated, oncogene regulated)
- Dkk3 (dickkopf WNT signaling pathway inhibitor 3)
- Foxd2 (forkhead box D2)
- Met (met proto-oncogene, receptor tyrosine kinase)
- Fmod (fibromodulin)
- Igf1r (insulin-like growth factor I receptor)
- Ntn1 (netrin 1)
- Glis1 (GLIS family zinc finger 1)
- Igfbp3 (insulin-like growth factor binding protein 3)
- Chrd (chordin)
- Slit3 (slit guidance ligand 3)
- Sulf1 (sulfatase 1)
- Dcx (doublecortin)
- Robo1 (roundabout guidance receptor 1)
- Igfbp4 (insulin-like growth factor binding protein 4)
- Hoxd12 (homeobox D12)
- Nell2 (NEL-like 2)
- Gdf2 (growth differentiation factor 2)
- Sfrp1 (secreted frizzled-related protein 1)
- Hoxd13 (homeobox D13)
- Sox11 (SRY (sex determining region Y)-box 11)
- Trps1 (transcriptional repressor GATA binding 1)
- Cyp26b1 (cytochrome P450, family 26, subfamily b, polypeptide 1)
- Hoxa13 (homeobox A13)
- Osr1 (odd-skipped related transcription factor 1)
- Ssc5d (scavenger receptor cysteine rich family, 5 domains)
- Fjx1 (four jointed box 1)
- Kmt2c (lysine (K)-specific methyltransferase 2C)
- Hoxd11 (homeobox D11)
- Pclaf (PCNA clamp associated factor)
- Osr2 (odd-skipped related 2)
- Ecm1 (extracellular matrix protein 1)
- Robo2 (roundabout guidance receptor 2)
- Sox9 (SRY (sex determining region Y)-box 9)
- Igfbp5 (insulin-like growth factor binding protein 5)
- Prg4 (proteoglycan 4 (megakaryocyte stimulating factor, articular superficial zone protein))
- Htra1 (HtrA serine peptidase 1)
- Irx2 (Iroquois homeobox 2)
- Stc1 (stanniocalcin 1)
- Sfrp2 (secreted frizzled-related protein 2)
- Dbx2 (developing brain homeobox 2)
- Wnt11 (WNT family member 11)
- Bmpr1b (bone morphogenetic protein receptor, type 1B)

Structure: autopod joint
Identifier: EMAPA:35160
Parent terms: is a limb joint; part of autopod
Child terms with annotated genes: hand joint (44); foot joint (26); interphalangeal joint (26)
